# chemical compound accumulation: increased (methylglyoxal)

Organism: Saccharomyces cerevisiae S288C
Source: Saccharomyces Genome Database phenotype annotations

Genes whose perturbation gives this phenotype (4):
- GSH1 (glutamate--cysteine ligase): null, classical genetics PMID:16128820
- GRE3 (trifunctional aldehyde reductase/xylose reductase/glucose 1-dehydrogenase (NADP(+))): null, classical genetics PMID:16128820
- GLO1 (lactoylglutathione lyase GLO1): null, classical genetics PMID:16128820
- YAP1 (DNA-binding transcription factor YAP1): null, classical genetics PMID:16128820

Parent terms: is a chemical compound accumulation: increased
